aorta
Rattus norvegicus, TISSUES (Jensen lab), knowledge channel; confidence from 1 to 5

The great arterial trunk that carries blood from the heart to be distributed by branch arteries through the body.

Identifier: BTO:0000135
Parent terms: is a artery
Child terms with annotated genes: aortic smooth muscle (9)
Aspect: BrendaTissueOBO

Genes annotated directly: confidence 4, UniProtKB-RC (12):
- Lox (lysyl oxidase)
- Zfp423 (zinc finger protein 423)
- Myocd (myocardin)
- Ppp1r12a (protein phosphatase 1, regulatory subunit 12A)
- Cacna1c (calcium voltage-gated channel subunit alpha1 C)
- Kcnmb1 (potassium calcium-activated channel subfamily M regulatory beta subunit 1)
- Meox2 (mesenchyme homeobox 2)
- Slc4a7 (solute carrier family 4 member 7)
- Eln (elastin)
- Hoxa2 (homeobox A2)
- Plcd1 (phospholipase C, delta 1)
- Hoxa5 (homeo box A5)

Further genes annotated to more specific terms (9):
- Camk2g (calcium/calmodulin-dependent protein kinase II gamma)
- Ereg (epiregulin)
- F2r (coagulation factor II (thrombin) receptor)
- Fkbp1a (FKBP prolyl isomerase 1A)
- Gpr176 (G protein-coupled receptor 176)
- P2ry6 (pyrimidinergic receptor P2Y6)
- Pln (phospholamban)
- S1pr2 (sphingosine-1-phosphate receptor 2)
- Slc8a1 (solute carrier family 8 member A1)
